Organism: Escherichia coli K-12
Source: Gene Ontology annotations
Aspect: biological process
Evidence codes: IMP mutant phenotype

Genes annotated directly (1):
- yfbV (PF04217 family membrane protein YfbV): acts upstream of or within, IMP PMID:22532809

GO term: negative regulation of chromosome organization
Any process that stops, prevents or reduces the frequency, rate or extent of chromosome organization.
Identifier: GO:2001251
Synonyms: negative regulation of chromosome organisation
Parent terms: is a negative regulation of organelle organization; is a regulation of chromosome organization
Regulates: negatively regulates chromosome organization
